lethal congenital contracture syndrome 5
Danio rerio, Alliance of Genome Resources disease annotations

A lethal congenital contracture syndrome characterized by decreased fetal movements, joint contractures, hypotonia, skeletal abnormalities with thin bones, and brain and retinal hemorrhages that has material basis in homozygous mutation in the DNM2 gene on chromosome 19p13.

Identifier: DOID:0061261
Synonyms: FETAL AKINESIA-CEREBRAL AND RETINAL HEMORRHAGE SYNDROME; LCCS5; lethal centronuclear myopathy, autosomal recessive
Parent terms: is a lethal congenital contracture syndrome
Evidence codes: IEA electronic annotation

Associated genes (2):
- dnm2a (dynamin 2a): implicated via orthology, IEA based on DNM2 (Hsa)
- dnm2b (dynamin 2b): implicated via orthology, IEA based on DNM2 (Hsa)
